Myo1c
Mus musculus, miEAA, miRTarBase mature

microRNAs (9):
- mmu-miR-384-3p
- mmu-miR-3473d
- mmu-miR-1933-3p
- mmu-miR-541-5p
- mmu-miR-692
- mmu-miR-1251-5p
- mmu-miR-344f-3p
- mmu-miR-223-3p
- mmu-miR-674-5p
